GO term: Atg8 activating enzyme activity
Species: Sus scrofa
Database: Gene Ontology annotations
Description: Catalysis of the activation of the small ubiquitin-related modifier APG8, through the formation of an ATP-dependent high-energy thiolester bond.
Identifier: GO:0019779
Synonyms: APG7
Parent terms: is a ubiquitin-like modifier activating enzyme activity
Aspect: molecular function
Evidence codes: IBA biological aspect of ancestor

Genes annotated directly (1):
- ATG7 (autophagy related 7): enables, IBA
